# familial temporal lobe epilepsy 8

Organism: Homo sapiens
Source: GenCC gene-disease validity submissions

Genes (1):
- GAL (galanin and GMAP prepropeptide): limited (autosomal dominant, Labcorp Genetics (formerly Invitae)) PMID:18500639 PMID:25691535

Identifier: MONDO:0014650
